Organism: Canis lupus familiaris
Source: Gene Ontology annotations
Aspect: biological process
Evidence codes: IEA electronic annotation

Genes annotated directly (1):
- THSD4 (thrombospondin type 1 domain containing 4): involved in, IEA

GO term: microfibril assembly
The aggregation, arrangement and bonding together of microfibril.
Identifier: GO:0160054
Parent terms: is a cellular component assembly; is a supramolecular fiber organization
